# Endothelial cell, Bladder

Organism: Mus musculus
Source: CellMarker 2.0
Tissue: Bladder
Condition: normal

Marker genes (1):
- Pecam1 (platelet/endothelial cell adhesion molecule 1): experiment (PMID 25689100)

Cell Ontology: CL:0000115
Papers: Chronic social defeat, but not restraint stress, alters bladder function in mice. Physiology & behavior 2015 (PMID 25689100)
